Organism: Saccharomyces cerevisiae
Source: YeastEnrichr library GO Biological Process 2018
Set type: genes annotated to a Gene Ontology biological process

Genes (20):
- BRE1 (E3 ubiquitin-protein ligase BRE1)
- CHK1 (serine/threonine protein kinase CHK1)
- DDC1 (Ddc1p)
- DOT1 (histone methyltransferase DOT1)
- DPB11 (protein kinase activating protein DPB11)
- DUN1 (serine/threonine protein kinase DUN1)
- ESC2 (Esc2p)
- FAR11 (Far11p)
- MEC3 (Mec3p)
- MMS4 (Mms4p)
- MRC1 (chromatin-modulating protein MRC1)
- MRE11 (MRX complex nuclease subunit)
- MSH6 (mismatch repair ATPase MSH6)
- MUS81 (Mus81p)
- POL2 (DNA polymerase epsilon catalytic subunit)
- RAD53 (serine/threonine/tyrosine protein kinase RAD53)
- RAD6 (E2 ubiquitin-conjugating protein RAD6)
- RAD9 (chromatin-binding protein RAD9)
- RCK1 (putative serine/threonine protein kinase RCK1)
- SGS1 (ATP-dependent DNA helicase SGS1)

Gene list: mitotic DNA damage checkpoint (GO:0044773)
